GOCC_CHROMATIN_SILENCING_COMPLEX
Homo sapiens, MSigDB 2026.2.Hs, GO cellular component

chromatin silencing complex

Exact source: GO:0005677

Members (18):
BAHD1, BAZ2A, CBX3, EED, EZH2, L3MBTL1, MPHOSPH8, PPHLN1, RB1, RRP8, SIRT1, SIRT2, SMARCA5, SUV39H1, SUZ12, TASOR, TASOR2, YY1
